Gene-disease associations from all sources, text mining included, DisGeNET
Organism: Homo sapiens
Each line gives the genes, then the name.

MECP2 -> Mental Retardation, X-Linked 79
FTSJ1, DLG3, GDI1, MAOA, TBC1D25 -> Mental Retardation, X-Linked 9
ZNF674, DLG3, GDI1 -> Mental Retardation, X-Linked 92
MECP2 -> Mental Retardation, X-Linked, Syndromic 13
UPF3B -> Mental Retardation, X-Linked, Syndromic 14
HUWE1 -> Mental Retardation, X-Linked, Syndromic, Turner Type
SOX3 -> Mental Retardation, X-Linked, With Panhypopituitarism
ZNF711, DLG3, GDI1 -> Mental Retardation, X-Linked, Znf711-Related
ATP6AP2 -> Mental Retardation, X-Linked, with Epilepsy
SOX3 -> Mental Retardation, X-Linked, with Isolated Growth Hormone Deficiency
OR3A2, NCOR2, FAM53B -> Mental and behavioral disorders due to use of cocaine, unspecified mental and behavioral disorder
FGF6 -> Mental condensation
COPD -> Mental health impairment
ATRX -> Mental retardation Smith Fineman Myers type
SLC9A6 -> Mental retardation X-linked, South African type
OPHN1 -> Mental retardation, X-linked, with cerebellar hypoplasia and distinctive facial appearance
ACR -> Mental status changes
MPST -> Mercaptolactate-Cysteine Disulfiduria
JUN, S100B -> Mercurial Neuroanesthenia
JUN, S100B -> Mercury Encephalopathy
APOE, NQO1, ICAM1 -> Mercury Poisoning
JUN, S100B, CTSB -> Mercury Poisoning, Nervous System
JUN, S100B -> Mercury Poisoning, Organic
JUN, S100B -> Mercury Psychosis
GSN, FANCF, USP9X -> Meretoja syndrome
FN1 -> Mesangial abnormality
APOE, SPRY2 -> Mesangial proliferation
ALG9 -> Mesatipellic pelvis
CDK4, CDK6, CDKN2A, PPM1D -> Mesencephalic Neoplasms
MALAT1 -> Mesenchymal hamartoma of liver
MDM2 -> Mesenchymoma
TMEM94 -> Mesenteric Cyst
CRP -> Mesenteric Lymphadenitis
SMUG1, LXN -> Mesenteric Panniculitis
SERPIND1, JAK2, ICAM1 -> Mesenteric Vascular Occlusion
F2, F5, SERPINC1 -> Mesenteric Venous Thrombosis
MIR21 -> Mesenteric arterial occlusion
F2 -> Mesenteric infarction
GLI3, TFAP2B -> Mesoaxial foot polydactyly
ETV6, NTRK3 -> Mesoblastic nephroma, cellular
